GO term: protein-glutamine gamma-glutamyltransferase activity
Species: Xenopus laevis
Database: Gene Ontology annotations
Description: Catalysis of the reaction: L-glutaminyl-[protein] + L-lysyl-[protein] = [protein]-L-lysyl-N(6)-5-L-glutamyl-[protein] + NH4+. This reaction is the formation of the N6-(L-isoglutamyl)-L-lysine isopeptide, resulting in cross-linking polypeptide chains; the gamma-carboxamide groups of peptidyl-glutamine residues act as acyl donors, and the 6-amino-groups of peptidyl-lysine residues act as acceptors, to give intra- and intermolecular N6-(5-glutamyl)lysine cross-links.
Identifier: GO:0003810
Synonyms: fibrinoligase activity; TGase activity; transglutaminase activity
Parent terms: is a aminoacyltransferase activity; is a catalytic activity, acting on a protein
Aspect: molecular function
Evidence codes: IEA electronic annotation

Genes annotated directly: enables, IEA (9):
tgm5.S, tgm2.L, tgm3l.L, tgm7.L, tgm3l.8.S, f13a1.S, tgm1.S, tgm2.S, epb42.L
